Gene list: Leukemia_chronicMyelogenousK-562
Species: Homo sapiens
Database: Harmonizome dataset BioGPS Human Cell Type and Tissue Gene Expression Profiles
Set type: cell type or tissue
Association: gene-cell type or tissue associations by differential expression of gene across cell types and tissues
Measurement: gene expression by microarray

High expression (1074):
LTN1, LRIF1, SAMSN1, PPAN, H1-2, CISH, HOXA1, PPIE, TBX1, DROSHA, LOC155060, DSCR8, GON4L, DGCR8, CACTIN, PSMD5, TFB2M, UBE2L3, HBE1, SMYD3, ACSM3, PRAME, H3C10, H2AC25, MAGEA12,
SLC25A21, MAGEC1, GALK2, TRIB3, HIC2, NMU, METTL25B, H2BC6, H2BC7, H2BC10, H2BC12, CDC45, NHEJ1, ZDHHC8, MIIP, MAGEA3, MAGEA6, SACK1A, BYSL, CPED1, CPNE7, DNMT3B, ZNF175, H2BC12L, ZNF280A,
MRPL2, PPIL2, TOP3B, UBXN8, SF3A3, RANBP1, ORC3, SOCS2, SPC25, GNB1L, PIM2, HEPH, GOLGA2, SCAMP4, BRF2, UFD1, KLHDC10, PTRH2, H2BC11, UTP11, POPDC3, TMEM63C, SF3A2, TTC27, ABCC4,
TBXA2R, HOXB2, TYW1, RABGGTB, CIZ1, BAIAP2L1, LSM1, TRAF6, UQCRH, GSE1, SIGLEC12, GMPPA, DAB1, ZDHHC4, DAP3, WARS1, COPZ1, WDR12, GATAD1, TARS1, YRDC, ALG8, SMARCAL1, SQLE, EXO1,
EP400, CD33, USP39, MCTS1, COPS2, TMEM158, EEF1E1, LAS1L, LZTR1, MRPL40, CRKL, VAMP7, RBCK1, ZBED10P, H2AC13, YARS1, GART, EIF3I, DHCR7, PA2G4, CCT8, CKS1B, COX7B, RPP40, OSBPL9,
TIMM17A, LRRC59, TOR3A, DCP2, FARSA, CCT5, AARS1, VRK2, TRAP1, SNRPE, PPM1F, IARS1, RPL37, PIGK, MTREX, PPIH, HEATR1, CEP192, NBAS, DNAJC2, HMGCS1, GADD45A, FUCA2, YIPF2, ZC3H8,
NUP107, ATP5PO, RPLP0, LONP1, TOMM20, EIF2B3, POLR3D, CCT3, MRPS35, ZNF692, BHLHE40, PYCR1, UTP6, MRPS22, SET, MAPK6, ZBTB11, MARS1, PSMC4, ANKS3, GTF3C3, EMC8, DHPS, ACACA, ZNF414,
ABL1, ORC4, TBCE, CBX8, MDN1, PSMA5, ARG2, CARM1, IGF2BP3, CCT4, RPL14, CBS, H2BC5, AUP1, UTP25, TFPI, RPS27A, ASH2L, TMUB1, GLO1, VPS25, MMP17, PCTP, PIM1, CDT1,
GTPBP2, SDF2L1, DNAJC1, RNASEH2A, DPAGT1, H2BC9, TGS1, CRADD, KNTC1, CLIC2, COCH, GALNT12, NLRP2, RIOK2, YIF1B, CA8, DOCK6, NUDT4, GAL, MAGEA1, MAGEA5P, GDF15, ELOVL6, BRIX1, NVL,
GET4, MICA, BAG2, GLMN, COMT, ATAD3A, ERCC6L, DTWD1, TMEM126B, NQO2, ALDH1A2, LYPLAL1, BUB1, ZNF146, MDC1, THAP7, MRPL48, LONRF3, TNNI3, ATP6V0A2, TBC1D23, TRMT2A, MRS2, MTIF2, RBBP5,
SEC13, GARS1, FDFT1, PRKCSH, RPF1, LETMD1, SLC29A2, SNHG5, SF3B6, BZW2, XPOT, GTPBP4, UBAC1, TMEM70, GAB2, NUP37, ASNS, DDIT3, KRT10, APRT, PHKB, CCNG1, PUS3, TIMM44, GNL2,
H1-4, SND1, CENPN, FH, CCNB1IP1, XPA, SAPCD2, PLXNA1, DCUN1D5, PSMB2, ECD, LINC03124, POLR3E, CYP1A1, RBIS, BLMH, OLA1, DONSON, ANGPT1, ALKBH6, MED15, XPO5, PRSS55, NPM1, RARS1,
PPIP5K2, METTL5, PCNP, CLNS1A, USP20, DDX1, TRGV5, MAD2L2, HSPA9, DLD, UCHL5, ELMOD3, WDR43, CYP51A1, GOLGA3, SNRPG, MOCOS, TIMM50, AKT1S1, THOC5, RPS10, ZPR1, PWP2, CALR, DIMT1,
HSD17B7, NUP205, SEC11A, ATG4D, TRIT1, DPH2, CYCS, PIGC, EIF3B, EIF3J, DLAT, MASTL, FANCA, LAPTM4B, MICB, EIF3K, TSEN15, BET1, PDCD2, SARS1, TMEM186, FAF1, SLC7A6OS, NAA38, HIGD2B,
MCFD2, HJURP, RHAG, DDX50, LYRM4, HHEX, RFC2, FHL3, ATP7B, ODR4, TMEM69, PKN1, DIRAS3, INHBE, MNAT1, MS4A3, NR2C2AP, KCNH2, TENM1, WRN, ETF1, ALG3, CHCHD4, SNAP29, SLC5A6,
LIAS, ESS2, RPL36A, SRSF4, VAPA, FASN, SKIC8, FSCN1, TNFRSF8, BICDL1, KIF2A, RPL27, AK2, ECSIT, KGD4, PRDX6, IGF1, EIF3M, GSTO1, SNRPD2, NANS, CARS1, POLR1C, GANAB, HSPA14,
EBNA1BP2, CHCHD3, SCLY, ATG5, FASTKD1, ACOT13, SNRPC, MTHFD2, SKA1, XAB2, TMEM41B, ANP32B, ACBD6, RBM28, NUDT5, NDUFAF4, EIF4EBP1, MALSU1, NEDD4, SMARCA4, RNF144A, ZNF609, CACYBP, SUPT6H, ERAL1,
RBMX, STT3A, CASP9, TAF1D, TMEM147, RNF216, TOR2A, GNPAT, H4C5, LRPPRC, EIF2AK1, PKN3, SLC1A5, TMED1, CMC2, SKP2, WDR75, TRIP13, HDDC2, IPO7, HAX1, TASOR2, SF3B5, C19orf53, CDC23,
RBM42, DDX21, RPA2, GCN1, OTUB2, RAD54B, SLIRP, MUTYH, MIS18A, PTTG3P, ATP5MG, EIF3G, RSL24D1, RPS18, TMEM135, POT1, ACAT2, MTX2, TRMT1, TCERG1, RCE1, GAD1, HNRNPA1, NRDC, BOP1,
MRPL45, KCTD9, UTP4, MTA1, AXIN1, MRPL58, KIF14, H2AC8, BBLN, ATP5F1C, SLC25A3, IFITM1, NOL11, RPS23, TDO2, ICAM4, AGPAT1, NSUN6, ZNF443, ZNF276, FAM20B, ERI2, GAGE3, RRP9, PRSS2,
CT55, LDLR, GFI1B, NDC1, MNX1, PITX1, MYL4, CAD, FCGR2A, ORC1, MRPL35, GATA1, SCG3, ST6GALNAC1, STAT5A, R3HDM4, MVD, IL15RA, CLDN15, SLC27A2, RPS25, LRRC61, HMGA1, UROD, RNF32-DT,
SESN2, SLC25A1, AIMP2, DLX4, PDCD11, SNAPC4, COA7, DNAJA3, H2AC6, RAD54L, APIP, FIRRM, SLC19A2, VPS54, PLA2G12A, NOC2L, PSMA1, PSMD14, TNPO3, BTF3, XRCC5, DHX29, SINHCAF, ATP5PB, TCOF1,
SLC25A13, ATIC, TFRC, ELOVL7, POFUT2, ACMSD, TAF12, RAN, COX6B1, PTPRH, TMEM161A, NSMAF, NET1, NDUFB3, SLC35F2, TRMT10C, RPA3, RABEPK, H2AC14, YIF1A, RCC1, NDUFS7, ESX1, NUCLEOLIN, CIB2,
FASTKD3, VDAC2, EIF4B, SRRM1, OTUD3, RIOK3, CHD1L, B4GALT3, KCNK5, RPL4, DUS4L, HEATR6, CSTF3, FADS1, NPRL3, JMJD4, TRAF7, MPP1, CCNH, MRPL15, WDR74, DMTF1, ABCB7, HNRNPL, IQCB1,
XK, UQCRC2, TMX2, NAP1L1, RPLP2, HMGCR, TRMT11, TRPT1, VARS1, P3H1, EBAG9, PRSS21, CD69, RAB11FIP1, ZNF451, HSPE1, GGPS1, WDR18, HECTD3, KCNMB3, IFT25, NUP133, MRPS27, GDI2, LYRM1,
EPRS1, NOB1, P3H4, POLE3, LSM2, SLC39A3, KHDC4, PHGDH, NAPG, KPNB1, MED8, BCAT1, NARS2, SGMS1, BMS1, TCP1, H1-3, ZFAND1, ATP5MC3, ASF1B, ADSS1, DHRS11, HMBS, LRRC42, SLC27A5,
HBZ, GYPB, EPHX2, E2F6, DNASE1L2, GYPA, SFSWAP, TNNT1, HIRA, ENDOG, SLC52A2, NAE1, DKFZP547L112, CPOX, NSUN5, PLCXD1, SLC10A2, ENY2, CALB1, INSIG1, ZNF274, CDK5RAP1, GAPVD1, RIOK1, RRP15,
AVP, AKIP1, ITGB3BP, RPL36, TIMMDC1, SSR3, EIF4H, TRAPPC4, ZFPL1, CMAS, SEM1, SMARCC1, CLP1, KPNA5, SLC4A2, GGCT, LSM7, SLC20A1, ELOF1, CLCC1, TMC6, SRPK1, RPAP1, NEU1, NDUFB9,
GNL3, PSMC2, ILF3, KHSRP, VBP1, MATK, FTSJ3, PTGES3, PIKFYVE, NAA25, ARCN1, ZBTB5, TMEM258, HDAC2, CHAC1, ATP5PF, TOR1B, PCCB, ZNF267, NUP43, AP3M1, AHCY, EEF1A1, H2BC21, FDPS,
NOL7, CLPX, NFKBIL1, WDR55, SPTA1, PRKDC, PUS7, TCEA1, RPS12, TMEM97, CNOT9, CDC34, FANCL, USP48, SSTR3, RAD23A, HSPD1, CFHR2, EIF2S3, RTCA, SYCP2, PRMT3, BRCA1, ATAD2, ARHGAP18,
CDC123, ESYT1, CIAO3, INTS9, MRPS5, PGD, ACAD10, BRME1, TOR4A, MYB, ECT2, MRPL4, LYPLA1, MDH2, PTBP1, C1orf174, GYPC, NME1, EIF3E, TBPL1, ECI2, CDK7, GTF2F1, ARL4A, CALU,
PSME4, PDHX, NTS, LRRC14, NUP93, TK1, DARS1, DUSP12, OSBP, EEF2, GLRX2, IARS2, BUD23, NCAPG2, DEF8, RAD51C, WDR83, RPS17, NDUFV2, CCT2, CPSF1, PKMYT1, MAPKAPK5, NDC80, TMEM74B,
GTSF1, DLEU1, MRPL13, DTL, NEMP1, NT5DC2, NUP155, KLF1, ALAS2, HMMR, PUDP, TPTE, GINS2, RHCE, NAA10, DDX10, SHMT2, H2BC8, TTLL12, EEF1AKMT3, MRPS30, LYL1, CSNK2A2, MAZ, PSMA2,
STYXL1, LSM4, REEP6, SLC3A2, TIMM9, SNHG32, LGTN, DKC1, NARF, MYC, NOP16, BPHL, MPHOSPH10, COPB1, ANKRD27, CAPN15, MRPL39, LSM3, CHCHD5, SNRNP40, KDM1A, NTRK1, RPL19, CD2AP, PPA1,
NIF3L1, EXOSC5, SERPINA11, ACBD3, POLR3K, STX2, MAP2K2, KARS1, GATA2, ABCF1, RPL24, EPHB6, THUMPD2, LIN28A, CEP72, SNRPD1, SNRPF, IMMT, GRB10, FDXR, IDI1, ETFA, ANKMY2, CDCA8, JAG2,
KIF4A, MRPL16, LARS2, TPRKB, CEP85, PSMB1, TAL1, FCGR2C, CCDC86, UBR4, UCN, VPS13D, ZNF672, MAP3K4, RNMT, ZNF195, GDF3, HCCS, DNAJC12, RUVBL1, MRPL37, CDK8, CBX4, UAP1, AHR,
NKD2, PDE4A, EFL1, IFRD1, AGL, TMED5, RCC1L, BCL2L12, ERLIN2, TBC1D31, OXSM, TMCO1, DNAJC9, PFAS, BLM, EEF1G, EIF2S2, MAFG, PAFAH2, NSUN5P2, CABP7, CUL7, TRIM11, NPHS2, REXO2,
MTHFD1L, NASP, UCK2, YJU2B, CDK4, NSDHL, MCM6, CREB3L4, GSPT1, GMNN, CSNK2A1, CPSF3, MAPK1, DRAM2, HAT1, THG1L, DSG2, TMEM39A, SPDL1, KIF2C, EIF2B1, GBF1, CCT6A, TRPV2, PTDSS2,
SFPQ, GTF2IRD1, TFB1M, LOC81691, KEL, STX3, FASTKD4, CHTF18, NT5DC3, SMC6, SLC7A5, PRPF3, EIF5A, KIN, HSPA5, PPWD1, PGM3, NDUFA7, MBD3, ISYNA1, TRIM24, RAD51, COL15A1, CTH, SLC43A3,
POLD2, STAMBP, MAGEC2, KNOP1, INPP5B, PPM1G, UBE2T, IGSF11, TRIM27, GSS, NUP153, LIG3, TIMM13, MRPS15, KIFC1, PIMREG, CBR3, CREG1, MAK16, TUFM, KRTAP5-8, GOLPH3L, B3GAT3, ORC5, PYGL,
CAAP1, ARHGAP6, POLRMT, TAF9, H2AC18, SRP9, FASTKD2, MRPL10, MRPL27, MCM3, NABP2, MMADHC, CCNF, JPT2, COA1, TMEM214, ACADM, IL27RA, DIABLO, RPS3, SLC39A4, DDX54, RHOT1, ARMC9, NONO,
MUC4, HOOK2, MYCBP, DNM2, ATP5MF, INTS13, NOP56, DNTTIP2, MRPS23, RAD51AP1, TFR2, RHOBTB3, NOP2, MYO1D, PEX6, SNAPC5, PCYOX1L, KDELR3, SRP72, TOMM34, BLVRB, ABRAXAS2, NDUFA10, PPIL3, TMOD1,
SERBP1, TNFSF18, ZMPSTE24, BSDC1, ATP5F1B, ETV4, VARS2, NOLC1, UBA2, TOR1A, RPL11, PUS1, EGFL7, PSMC3IP, TRAFD1, MCM7, DDX39A, ROBO3, FAM193B, NHLRC2, RFC5, TXNRD2, STAT5B, BCL2L1

Low expression (318):
HLA-A, MPRIP, TMX4, PPM1A, VGLL4, FTCD, SMARCA2, HLA-B, CMC4, GPX1, HLA-F, AKR1B1, TLR5, BTBD6, CALM1, GNAS, NMRK1, RASL12, AKAP10, FBXL5, ARL6IP5, LAMP1, S100A6, NCK2, PAF1,
HLA-E, HOXA6, PFKFB3, HTATSF1, MED4, MAGED1, SNRK, CDS2, GADD45B, ISCU, CGA, MEF2A, PER2, TSPYL1, UGDH, ASB7, IFFO1, ADD1, CSRP1, TRIM8, HLA-DPB1, CTBP2, HEXIM1, RETREG2, ABR,
GABARAP, PDP1, ITGA6, IDH3G, SLC31A2, MAEA, CDIPT, CSGALNACT1, TGFA, CCNG2, TPT1, MEX3C, MTMR3, SLC12A6, SPINT2, USP4, HLA-C, PDZD8, ZFAND5, ZSCAN18, RNF38, CYB5R3, NDUFAF3, PPP3CB, RFTN1,
CD74, MBD1, FOXO3, SERINC3, PMVK, RXRA, MYG1, TRIM26, DPYSL3, ITPK1, OR7A5, ITM2B, LIPA, RRAGA, ZBTB18, SATB1, STAG1, ACSL5, WLS, CCNI, IFI6, AKTIP, DKFZP586I1420, SLC25A28, KMT5B,
SNN, FBXL14, SMAD2, SOS2, ABHD14A, RAB5B, CLSTN1, RBPJ, CREBBP, RAB22A, PCGF3, ZMYND11, ERCC4, SETD3, KDM2A, KIAA0509, ID2, SAT1, SHOC2, TM2D3, PRNP, ART1, NEDD9, RUFY2, ATRX,
FNBP1, PPP1R2, HLA-G, KIF3B, RANGRF, RNF43, RGCC, ULK2, SH3YL1, GLG1, OSBPL10, AP2A2, CHKB, ANXA6, BLCAP, NPTN, ENDOD1, HIF1A, TNS3, CRIP2, CD14, TSC22D1, RAB8B, SGSM2, IGFBP7,
RAB14, BDH2, SETBP1, NOTCH2, CXCL9, WWP1, MTSS1, BASP1, HLA-DRA, TLR2, CBX7, RFX1, ZNF148, RPS4Y1, FBXL3, COMMD8, RNF13, SAP18, TLE4, PLXDC1, VOPP1, KLHDC2, DIAPH2, DCK, PURA,
RYBP, CDKN1B, NDRG1, OSBPL1A, ACTG1, PKD2, FBXO21, HEBP1, SFXN3, GPR137B, MARCKS, GUCY1A2, ITGAE, HLA-DPA1, EFS, JADE2, ZHX2, NFKBIA, INSIG2, CLEC7A, PALM, LRRC17, ALDH3A2, MGAT1, RBP1,
CYB5A, ZMAT3, DICER1, GNAI1, LRPAP1, TINF2, TNRC6B, RPS6KA5, PIAS1, ELMO2, AFF1, KLHL9, ACTB, ATP1B1, TMEM9B, MAN2B2, AMPH, IL11RA, SCPEP1, BCL2A1, AKAP13, CKAP4, FAM215A, WDR82, KAT6B,
NCOR1, IFI44L, ENPP4, MTG1, TRIOBP, TMT1A, TCEAL4, SIX6, TIE1, IFT52, CDC37L1, ACACB, SDC1, TPM1, WDR45B, PECAM1, IFI16, IRF8, SLC6A5, LGALS4, ARR3, PDE2A, FNTB, RAB7A, PGM1,
DUSP1, FHL1, MYCBP2, SKAP1, RCBTB2, TTC19, APP, NCBP3, FIS1, ATP8A1, FOLR1, SPOCK2, TAF4, KANK1, PRAF2, NSG1, MVP, ATP2B4, REG1B, ALKBH5, TOB2, RGS2, ALDH1A3, F8, S100A10,
MAPK3, PCDHGA10, PIK3R1, SLC5A1, GHRHR, FOXN3, ABLIM1, HNRNPH2, MT1X, GRK5, SELENOW, ZHX3, TMEM230, TXNDC15, PDGFRB, KBTBD11, INCENP, RAB2A, AIRE, PLXNB2, PLPP1, HACD2, GNAI2, MSL1, CREBL2,
DUSP6, GRK3, SGCE, PKIG, BEX3, MUL1, DIP2C, GSN, CELF1, INTS6, CXXC4, PRKAR1A, LILRB5, TIMM22, SNTB2, NT5E, MARCHF2, VEZF1
